GO term: tRNA pseudouridine(38-40) synthase activity
Species: Danio rerio
Database: Gene Ontology annotations
Description: Catalysis of the reaction: uridine(38/39/40) in tRNA = pseudouridine(38/39/40) in tRNA. Modifies uridine(38), uridine(39) and/or uridine(40) in tRNA.
Identifier: GO:0160147
Synonyms: PSUI activity; tRNA pseudouridylate synthase
Parent terms: is a tRNA pseudouridine synthase activity
Aspect: molecular function
Evidence codes: IEA electronic annotation

Genes annotated directly (2):
- pusl1 (pseudouridine synthase like 1): enables, IEA
- pus1 (pseudouridine synthase 1): enables, IEA
